Factor: Hdac5 (histone deacetylase 5)
Species: Mus musculus
Database: ChIP-Atlas target genes
Method: ChIP-seq peaks within 1 kb of the transcription start site, averaged over public experiments; at most 1,000 genes are listed

Genes ranked by mean peak score (586):
Asmt, Dux, Sspn, Vmn2r4, Oasl1, Clcn4, Sfi1, Gm21190, Sdhaf2, Cpsf7, Eif5a, 9130401M01Rik, Fam133b, Phf20, Cdk6, Syncrip, Sgsm3, Arnt, Mterf1b, Chrac1, Clcn3, Cdk12, Sart1, Sft2d3, Romo1,
Nfs1, Dennd2c, Selenof, Hs2st1, Ermp1, Armh3, Potefam3b, Arf3, Lgr4, Zranb2, Tcte3, Pprc1, Dynlt2a2, Ermardl1, Dynlt2a3, Smc3, Gxylt1, Sel1l, Arpc2, Pkd1, Ralbp1, Pabpc1, Utp18, Mbtd1, Zfp267,
Rab5b, Ogfr, Ddx20, Vars1, D17H6S56E-5, Mios, Map3k4, Heatr5a, B3gnt2, Ugp2, Ssh2, Snx16, Rbm48, Phtf1, Pex1, Hspa4, Canx, Tab2, Agps, Ints7, Dtl, Nek7, Ahctf1, Trim35, Lrch3,
Zfp706, Ogdh, Mterf1a, Lima1, Mis12, Derl2, Icmt, H2az2, Ankrd40, Lamp1, Poldip3, Lamtor3, Krit1, Gm7347, Ankib1, Sanbr, Nup50, Micall1, Pgrmc2, Gsk3a, Gatad1, Ccar1, Tbl1xr1, Spcs3, Pdpk1,
Vamp3, Phc3, Josd1, Glrb, Slc11a2, Rubcn, Mtch2, Fyttd1, Sapcd2, Gars1, Eif1ad, Cdkn2aip, Banf1, Rbm18, Ncoa4, Mrrf, Bltp1, Naf1, Diablo, Aff4, Uggt1, Steap2, Smg1, Naa50, Kansl1,
Gapvd1, Bag6, Atp6v1a, Susd6, Pim1, 2310033P09Rik, Ttc9c, Hnrnpul2, Slc19a2, Shld2, Memo1, Lin7c, Hhex, Glud1, Chka, Arih1, 1810055G02Rik, Ywhab, Tsc22d2, Pigf, Otulin, LOC114841036, Fkbp2, Cript, Adprh,
Siva1, Pura, Papola, Larp4, Cyp51, Atrn, Pja2, Eprs1, Cdk9, Asb8, Zfp318, Ncoa3, Zfp787, Usp36, Zbtb8os, Sgpp1, Rundc3b, Rbbp4, Ikzf5, Siral2, Acadsb, Tm9sf3, Fnip2, Ep300, Coa8,
Bag5, Ermardl2, Tbck, Slc3a2, Nop14, Myl12b, Grk4, Aimp1, Slc25a25, Rassf8, Puf60, Naif1, Golph3, Fhip2a, Cdc42, Rbfox2, Morf4l1, Minpp1, Cox5a, Cep135, Cdc42se2, Shoc2, Mxi1, Map3k2, Fzd1,
Fbxw4, Dnajb14, Bbip1, Adrm1, Acap2, Zhx3, Sgms1, Pum2, Letmd1, Ifrd1, Gsk3b, Gns, Amfr, Abcd3, Zfp622, Nf1, Fank1, Dhx32, Zfp81, Phf20l1, Kpna4, Thap4, Smurf2, Prkci, Pigw,
Pacs1, Myo19, Atg4b, Ttbk2, Tecpr2, Prickle1, Fam3c, Cutc, Cox15, Cinp, Ube2o, Smarca5, Notch2, Cd47, Ccdc85b, Usp28, Maml1, Exosc8, Dennd6b, Asb7, Appbp2, Alg5, Srsf4, Sod2, Sgpl1,
Rps6ka5, Rpl34-ps1, Rpl34, Kpna6, Heg1, Grsf1, Eif3a, Dbndd2, Btbd3, Bola1, Zzz3, Trpc4ap, Steap1, Rnf24, Ppp3cb, Lbr, Hbp1, Cobll1, Clpp, Zfpm1, Srebf2, Rasa2, Ppa2, Kpna1, Dgke,
Cldn12, Adss, Yipf4, Serpinb6a, Ripk1, Lmtk2, Akap7, Zfp869, Yeats2, Sdf4, Oga, Nt5c2, Mob1b, Mlycd, Impa2, Hcfc2, H3f3b, Faf1, Erc1, D030056L22Rik, Cyrib, Cnot11, Birc6, B3galt6, Trim59,
Siah2, Scrib, Sac3d1, Ric8b, Htra1, Fem1a, Ehd1, E2f1, Zc3hav1l, Sub1, Rbks, Rasal2, Mcmbp, Macir, Lmnb1, Cyp2u1, Babam2, Yrdc, Ube2z, Ube2q1, Tesmin, Prmt6, Pink1, Otud3, Matn2,
Gid4, Eeig1, Eml1, Dnaja2, Crot, Arf6, Hapstr1, 1110065P20Rik, Zdhhc1, Sertad2, Sec63, Scaf8, Prag1, Nanos1, Max, Cox14, Usp22, U2af1, Srsf2, Slc25a40, Ppp6r2, Mfsd11, Dbf4, Zfand5, Sh3pxd2a,
Ptbp2, Nfkbia, Nelfa, Dus2, Ddx28, Cul5, Ankrd50, Ywhaq, Pdcd4, Eif1, Atl3, Ube2g1, Pi4k2a, Garnl3, Elf2, Trap1, Rmdn2, Pnrc1, Pkd2, Phf10, Nup153, Naa35, Mapre1, Kansl2, Fam204a,
Fam171b, Atp6v0e, Adar, Zfp367, Ythdc2, Rab40c, Mindy2, Fam53a, Fam13b, Twsg1, Eif3b, Cnot6l, Napepld, Atxn10, Zfp623, Tbcc, Slk, Tob1, Tcta, Tbc1d22a, Setd5, Rhoa, Lgalsl, Hmox2, Qtman,
Frat1, Fkbp5, Dip2a, B3gnt9, Vav3, Tnrc6b, Rnf170, Rab3gap2, Hook3, Gmcl1, Frat2, Pabir1, Eri1, Efr3a, Spg21, Slbp, Ptpn2, Peli1, Fads2, Nt5m, Klhdc2, Fbxw7, Esco1, Ccdc142, Ankrd54,
Ypel5, Rnf2, Rabgef1, Lrrc20, Kifc1, Kif3a, Itprid2, Galc, Elob, Dennd6a, Chmp5, Bag1, Rnaset2b, Rnaset2a, Ric1, Rab33b, Prpf38b, Capn15, 2510009E07Rik, Zfp180, Ubtd2, Slc35b2, Pdgfc, Mrps26, Zswim7,
Usp47, Ttll11, Ttc19, Polr3h, Kifc5b, Csrnp2, Coq9, Ciapin1, Btaf1, Brf1, Trir, Srr, Srp19, Snrpe, Smg6, Pfn2, Oxr1, Mtch1, Dag1, Card10, Zdhhc16, Tnk2, Rad1, Pole4, Exosc1,
Desi2, Ddhd2, Brix1, Ap5b1, Tada2a, Pex5, Slc72a1, Metap1, Lactb2, Eif4ebp1, Dnai4, Tra2b, Tmx4, Sptlc2, Slc4a7, Pik3c2a, Pdf, Mier1, Mapk14, Itgb8, Fndc3b, Epc2, Dact3, Cmtm4, Cdk14,
Ap1ar, Zfp91, Zer1, Usp37, Ubr5, Odc1, Map1lc3b, Lrig1, Lpxn, Gtf2e2, Dicer1, Cnot9, Cfap20, Ap1g1, Aebp2, Upf2, Trpc1, Tmem170, Poglut3, Ago2, Tbccd1, Tanc1, Sik3, Sco1, Pafah1b2,
Mideas, Frmd6, Dnajb11, Ankrd11, Ago3, Adprm, Zc3h7a, Parp12, Mcph1, Tsga10, Topbp1, Rock1, Mtus2, Ebag9, Anks3, Dnaaf8, Zmym5, Taf5, Snx21, Rtn4, Mmaa, D5Ertd579e, Agpat2, Vps8, Spats2,
Slc25a33, Rnf187, Rdh14, Rce1, Ranbp3, Prkaca, Cnbp, Stk38l, Rab5if, Dym, Txndc12, Syt13, Kdm3b, Homer1, Btf3l4, Arhgef17, Dnajc10, Rsbn1, Cox20, Tnks, Smap1, Etnk1, Ttc7, Smox, Pds5a,
Hspe1, Hspd1, Stau1, Golga1, Tbc1d12, Slc30a1, Phf13, Atp11b, Ankrd12, Rab11b, Cldn2
